Organism: Homo sapiens
Source: Harmonizome dataset COMPARTMENTS Curated Protein Localization Evidence Scores
Set type: cellular component
Association: protein-cellular component associations by integrating evidence from manual literature curation
Measurement: association by literature curation

Genes (11):
DMAC2L, ATP5PB, ATP5MC2, ATP5MC3, ATP5MF, ATP5MC1, ATP5PD, ATP5ME, MT-ATP8, ATP5MG, ATP5PF

Set: proton-transporting atp synthase complex, coupling factor f(o)
All non-F1 subunits of a hydrogen-transporting ATP synthase, including integral and peripheral membrane proteins. (Gene Ontology, GO_0045263)
